# PMC7794364-41540 2020 161 MOESM3 ESM.xlsx-NSP Unique - PPH2 predictions-Gene Sym SMAD9

Organism: Homo sapiens
Source: Enrichr library Rummagene transcription factors
Set type: gene sets mined from supplementary tables of open-access papers
Resource: https://rummagene.com/

Genes (599):
ZNF282, CHD5, CRB2, KIR3DL3, ZKSCAN7, OR52J3, KIR2DL1, ACO1, DISP1, PCYOX1, KRTAP9-6, KIR2DS4, CTAGE9, POM121B, RUNDC1, SLC2A13, CBY2, OR10A2, CFAP54, CAMTA2, IRX2, KIR2DS3, KDELR3, TSSC4, NPW,
FNDC1, INPP4A, KRTAP5-7, OR3A1, L1TD1, ZBTB4, MYH6, ANO9, TBX4, PTX4, KRTAP10-11, SLC25A45, TAS2R43, C1QTNF12, FAT2, SIM1, MAN2B2, OR52K2, KIR3DP1, KRTAP5-8, KRTAP10-1, UGT2B10, CCDC110, FAM90A17, NFATC4,
KRT6C, KRTAP3-3, FFAR3, CNGB1, CEP126, ARAP3, FBLIM1, FAM178B, SEC14L4, NALF2, OR7G3, TGIF2LY, FAM131C, CTAGE8, CCDC88B, KIF7, SIGLECL1, SLC16A6, CYP2A7, DUSP6, AHDC1, ZNF880, DMAC1, NISCH, OR52K1,
CACNG6, FAM90A16, HGFAC, OR6B3, TPSAB1, KIR2DL3, PRND, PCYOX1L, KRTAP10-5, CLCNKA, TMEM278, KRT5, APEX1, TUBA3C, ARHGAP22, TOP1MT, KRTAP10-6, TAF1C, FAM90A2P, DMWD, LAD1, MUC16, AQP7B, LILRA3, ZNF852,
FAM193A, FAM186A, UGT1A8, KRTAP5-2, DST, CTAGE6, CYSRT1, KRTAP10-3, LATS2, UGT1A9, PROSER2, TOGARAM2, KIR2DP1, OR10A5, ATRX, HAP1, CACNA1H, DNAAF1, SLC6A20, STARD13, KRTAP9-2, AGFG2, HCAR2, ROR2, KRT6A,
ENG, TAS2R42, FAM90A18, CLEC18B, UBXN11, KMT2C, PSG7, KANSL1, MAGEC2, FRG2B, CLEC18A, KIF16B, RTP2, C1QTNF9, MED17, SPATC1L, FAM90A12, AEBP1, USP18, SP110, BOC, AKAP17BP, PCDHB15, FAM47DP, FAM47A,
KRT35, PAX9, SLC16A9, RFPL3, ANKRD52, TAS2R36, KIR2DL4, EXPH5, TMED5, P2RY2, FLVCR1, NBEAL2, NLE1, FAM47B, RIF1, OR10H5, UPK3B, FAM90A20, NACAD, KRTAP4-1, GASK1A, NAXE, MADCAM1, UGT2B11, SLC2A14,
ELAPOR1, KIF2B, VSIG10L, ARMCX6, E2F2, MMP8, STK36, CLCNKB, PRSS3, CARS2, CPA5, SIX5, TUBGCP6, VN1R5, TSPYL6, PSG8, PLXNB3, ATP4A, LTBP4, PCDHB8, MYOM3, MFSD6, FRG1, PRR14, KIR2DL5B,
SIGLEC24P, PLIN5, CROCC, CASKIN2, PRSS57, LRRC25, SOD3, GATA2, KRTAP2-1, KIR3DS1, WBP1L, CEACAM7, CDHR5, TRIL, TRMT9B, DHX33, ZNF853, DNAH11, ERICH6B, AKAP17A, GPR108, PLIN4, MIA2, TAS2R20, UGT1A7,
PCDHB11, TXNDC2, MBD4, PCDHB10, THAP4, PKD1, ATG2A, RHOT2, POM121C, LILRB1, RIC3, VASN, RASGRP4, SPTBN5, KCTD3, CEACAM1, CELSR2, ADARB2, LURAP1L, PFAS, RXFP4, PRSS2, TPSB2, PRSS55, CDC27,
ACR, FAM90A15, FN1, DGKZ, SCUBE1, OR3A3, KIR2DL2, DZIP1L, FAM185A, GPRIN2, MOS, GGT6, MICALL2, KRTAP10-10, COASY, TAS2R45, SRMS, AHNAK2, PRDM16, LRRC24, PSG1, IGSF3, MCHR1, LILRB2, CHDH,
CYP4V2, KRTAP9-3, LZTS1, AQP7, DENND2B, OR5L2, TUBA3D, SLC2A3, ADO, ELOA, FFAR4, OR7A10, TGIF2LX, ACSM5, SLC9A3, KRTAP5-5, KLHDC7A, MUS81, CLIP2, PITPNM1, OR1S2, KLC2, MEP1B, TMEM270, LILRA2,
SRGAP2, TNRC18, LGALS9C, GRIN3B, RHPN2, FAM90A1, TSPYL1, SPTBN4, OBSCN, MROH6, FAM90A27P, COL24A1, PKP2, PODN, KRTAP10-9, ZFYVE28, CSPG4, PI4K2B, OR7E24, KRI1, OXCT2, TAS2R46, FAHD1, ACADSB, OR7A17,
SLC14A1, BTNL9, RIOX1, WDR90, CTAGE15, PSG3, PRSS3P2, NES, SFI1, LAMA5, THBD, VWF, KIR2DS5, FAM90A19, KRTAP9-8, ATP10A, KRT6B, OAS3, IL38, KRTAP10-12, TAS1R3, UGT2B28, PCDHB6, EXO5, SEC14L2,
ADAMTS2, GPR42, SLC14A2, FOXA1, CYP2A13, XIRP1, UGT2B4, KLHDC7B, BCL9L, POLE4, FOXR2, LILRB5, KRTAP10-2, SYNJ1, KRTAP5-4, ZFHX3, OR2A14, ANKLE2, RLIM, LILRA1, HLX, TROAP, TINAGL1, PER3, FAM181B,
CGAS, FAM90A14, RGMA, FAM135A, CLEC18C, FAM90A23, PMS2, ESS2, TBCD, FAM90A13, RFPL4A, KRTAP5-10, NFATC1, PCDHB13, KRT79, MPEG1, FAM90A24, FAM90A5, CDC42BPG, TAS2R50, ZAN, TMEM119, ROM1, MAGIX, YDJC,
ANO7, ILDR1, SERPINI2, GLOD4, CTAGE4, PCNX3, PRRC2A, SLFN13, FAM90A8, PLEKHG2, BCAR1, CEACAM6, CD6, EEF2K, IGDCC3, FAM90A10, AQP12B, RNF222, ADGRF3, ZNF469, UGT2B7, ARHGAP21, LILRA4, DRC8, TAS2R33,
RHBDF2, DMRT3, AQP7P3, GGH, KNL1, TMEM92, ALMS1, SIGLEC1, CCDC9, AQP12A, PRX, UGT2B15, RFPL1, ZGPAT, IL17RC, LENG9, PTPRN2, HTT, RHPN2P1, MTRF1L, ACY3, MUC21, UGT1A10, ASB18, FAM90A7,
PCDHA5, C8G, RFPL4AL1, PRTN3, POM121, TBC1D22A, CYP2A6, ITGA2B, PRSS53, RFX1, AP1B1, DOCK7, SBK2, ZP1, KRTAP9-4, CHD9, FGFR4, PLA2G4F, RBMX, PCDHB12, AMZ1, FRG2C, KRTAP9-7, WLS, ADGRF5,
OR1S1, TCF7, PTGDR2, TMEM44, RALBP1, KRTAP2-2, COX10, AP1G2, TRIM66, KRTAP2-3, GATD3, SLFN11, KLHL33, DTX1, MCAM, EEA1, TSPOAP1, COL18A1, OR52N2, NUP62, MAN1B1, PM20D1, DNAI4, KIR3DL2, PRDM15,
USP41P, DOCK6, WNK2, KIR2DL5A, KATNIP, RASSF6, LILRA6, PRSS1, KRTAP10-8, ZHX2, TEKT4, MUC5B, C1QTNF9B, TAS2R31, RREB1, PTPRH, KRTAP10-4, FBXO46, KRTAP9-9, KIR2DS1, FAM90A9, FRG2, LGALS9, KRT1, SLC1A5,
AIPL1, VN1R17P, EPHA10, ULK4, OR6B2, KIR3DL1, GPR50, PSG4, PADI3, ITIH5, CAP1, UGT2B17, RFPL2, ANKRD27, NOBOX, FAM90A22, HRNR, MAST4, ADGRE1, KCNJ18, HEPACAM, PDE4DIP, RPL8, VARS2, SCRT1,
CTAGE1, FFAR1, PHC2, SETX, DHDDS, LAMC3, KIR2DS2, FAM47C, IRF3, TRIOBP, NOTCH2, ADAM15, CPZ, HCAR3, FGF21, TAS2R30, IMP4, TSTD2, CEACAM5, OR5W2, SPTBN2, ACTL9, PSG9, TMEM184A, PCDHB9,
OR8D4, IQCN, PRRG2, SMCR8, KCNJ12, B9D2, NINL, LGALS9B, SIK1, SDR39U1, FAM90A26, KRTAP2-4, PSG6, MUC6, OR10H1, OR5L1, ADGRG4, CDC42EP1, TAS2R19, SPRR1A, OR10H2, MEAK7, USP42, DIDO1

Study: PMC7794364
